Organism: Homo sapiens
Source: miEAA, NPInter mature

microRNAs (32):
- hsa-miR-1256
- hsa-miR-1273c
- hsa-miR-1276
- hsa-miR-154-3p
- hsa-miR-17-3p
- hsa-miR-181a-2-3p
- hsa-miR-1909-3p
- hsa-miR-1915-3p
- hsa-miR-199a-5p
- hsa-miR-199b-5p
- hsa-miR-26a-2-3p
- hsa-miR-26b-3p
- hsa-miR-300
- hsa-miR-302d-3p
- hsa-miR-3129-5p
- hsa-miR-3164
- hsa-miR-3166
- hsa-miR-320e
- hsa-miR-330-3p
- hsa-miR-33a-3p
- hsa-miR-340-3p
- hsa-miR-381-3p
- hsa-miR-409-5p
- hsa-miR-412-3p
- hsa-miR-455-3p
- hsa-miR-485-3p
- hsa-miR-520d-3p
- hsa-miR-524-3p
- hsa-miR-544a
- hsa-miR-548k
- hsa-miR-665
- hsa-miR-770-5p

microRNA set: RHBDD2
